# EF24

Organism: Homo sapiens
Source: Probes & Drugs

Targets (14):
- AKT1 (AKT serine/threonine kinase 1): biochemical pActivity 6.11
- AKT2 (AKT serine/threonine kinase 2): biochemical pActivity 6.14
- DYRK2 (dual specificity tyrosine phosphorylation regulated kinase 2): biochemical pActivity 6.42
- IKBKB (inhibitor of nuclear factor kappa B kinase subunit beta): biochemical pActivity 4.14
- KDR (kinase insert domain receptor): biochemical pActivity 6.11
- MAP2K1 (mitogen-activated protein kinase kinase 1): biochemical pActivity 4.89
- MAPK1 (mitogen-activated protein kinase 1): biochemical pActivity 4.89
- MAPK14 (mitogen-activated protein kinase 14): biochemical pActivity 4.04
- NEK1 (NIMA related kinase 1): biochemical pActivity 4.11
- PRKAA1 (protein kinase AMP-activated catalytic subunit alpha 1): biochemical pActivity 4.34
- PRKAB1 (protein kinase AMP-activated non-catalytic subunit beta 1): biochemical pActivity 4.34
- PRKAG1 (protein kinase AMP-activated non-catalytic subunit gamma 1): biochemical pActivity 4.34
- RAF1 (Raf-1 proto-oncogene, serine/threonine kinase): biochemical pActivity 4.62
- RPS6KB1 (ribosomal protein S6 kinase B1): biochemical pActivity 4.7
